GO term: coenzyme A binding
Species: Xenopus tropicalis
Database: Gene Ontology annotations
Description: Binding to coenzyme A, 3'-phosphoadenosine-(5')diphospho(4')pantatheine, an acyl carrier in many acylation and acyl-transfer reactions in which the intermediate is a thiol ester.
Identifier: GO:0120225
Synonyms: CoA binding
Parent terms: is a anion binding; is a nucleoside phosphate binding; is a heterocyclic compound binding; is a sulfur compound binding
Aspect: molecular function
Evidence codes: ISS sequence or structural similarity

Genes annotated directly (1):
- tmem120a (transmembrane protein 120A): enables, ISS
